# mitotic centrosome separation

Organism: Xenopus laevis
Source: Gene Ontology annotations
Aspect: biological process
Evidence codes: IEA electronic annotation

Separation of duplicated centrosome components at the beginning of mitosis. The centriole pair within each centrosome becomes part of a separate microtubule organizing center that nucleates a radial array of microtubules called an aster. The two asters move to opposite sides of the nucleus to form the two poles of the mitotic spindle.

Genes annotated directly (2):
- aurka.L (aurora kinase A L homeolog): acts upstream of or within, IEA
- aurka.S (aurora kinase A S homeolog): acts upstream of or within, IEA

Identifier: GO:0007100
Parent terms: is a centrosome separation; is a mitotic cell cycle process; part of mitotic nuclear division
